# FOXJ1 (forkhead box J1)

Organism: Homo sapiens
Source: ChEA3 tissue library, breast
Content: genes co-expressed with the factor in samples of this tissue

Co-expressed genes (300):
CFAP126, CFAP90, CIMIP1, LRRC46, CFAP144, SPEF1, RP11-79C6.1, CAPSL, CDC20B, ZBBX, CIMIP2B, TPPP3, TEKT1, ZMYND10, IFITM10, CCNO, TMEM190, CIMAP3, CR392000.1, APOBEC4, MORN5, RP11-295K3.1, AC016831.3, CFAP45, LRRC23,
CFAP119, CCDC17, ARSLP1, CFAP157, CFAP43, CTD-2083E4.5, RPL37P4, ADAM2, DRC1, RELL1, USP9YP31, STOML3, RP11-290L1.4, CDH12P2, CFAP141, CRACDL, ANKRD13D, CFAP73, TRA2A, C7orf57, RPL23AP6, PPM1M, RP11-812I20.2, AC019084.7, POLR3KP1,
OR9H1, NAGLU, AC011742.3, RP1-228P16.1, RBPMS2P1, FBXO42, CCDC78, UBXN7, OR7E33P, PHKG2, CTC-559E9.9, RP11-950K24.2, RP11-802O23.4, FHIP1B, ZNF805, NME5, IFNA1, FGB, AL358852.1, GNLY, ZNF878, TSNAXIP1, PDXDC1, FAM117A, CFAP46,
PITPNA, RP3-391O22.3, CFAP184, TEX29, NWD1, IL23R, TIMM8BP1, RP4-612C19.1, RSPH1, AC130360.7, PLCXD2, RP11-402G3.5, CTD-2062A1.2, KLHDC9, RPL31P58, RPL23AP64, CTD-2576D5.2, AC007327.6, DYDC1, FNDC7, RP11-673E1.3, SSH3, RP11-365F18.6, KDM5D, XGY1,
SLC12A6, RP11-7F17.1, TNKS2, IL15RA, SON, NOD2, DNAI1, FCHSD1, LLNLF-173C4.2, CTD-2528L19.3, RP11-79M21.3, SLC41A1, CTD-2576D5.3, AOAH, FCF1P1, AC012314.19, ENO1P2, AC079807.3, RP5-1061H20.3, ROPN1L, CH17-60O17.7, CARNS1, RP1-179N16.3, FAR1P1, FGG,
CROCC2, HNRNPCP4, XXBAC-BPG248L24.12, C1QTNF8, AK4P4, DEF8, ADAM18, ATP5MFP6, PLXDC1, ZNF885P, AL353898.1, DLGAP2, ZNF341, RP11-118E9.1, RP11-51L5.5, SATB1, DNAJB13, NBPF8, CFAP99, IDI2, NRBF2P5, RP11-1174L13.2, RPS28P7, DDX43P2, JOSD1,
RP11-723C11.2, C11orf97, WDR90, SNRPFP2, RRAD, RP11-115C21.4, DYNLT4, RC3H1, SAXO2, OGFOD3, ENKD1, RPS19P3, DYNLRB2, ZNF143, CTD-2552B11.3, B9D2, MTRF1LP1, DNALI1, RP11-467I20.5, GHDC, HMGN1P10, RPS3AP12, NLRP6, RP11-159F24.2, RP11-326C3.16,
RP11-383F6.1, LOC102723475, SPATA31G1, CBX4, MFSD8, RP11-346C16.4, DNAAF1, RPL21P134, PAQR4, DCAF5, ARPP21, RP11-201O14.1, LHX8, RNF166, DNAI7, EMC4, FOXO3B, RP11-163E9.2, KCNK7, AGRP, JAML, SERPINB9, ST6GALNAC1, C11orf16, CDY18P,
RP4-575N6.2, PNRC2, ACRV1, TUBA4B, DOC2A, TCIRG1, MGAT4EP, RP4-633I8.3, KBTBD6, NSUN3, CCDC197, PRR29, PPOX, RP11-120J4.1, RORA, RPS28, RP11-334A14.2, GU182351.11, RP11-678L1.1, SCT, TADA2B, MSMB, RP11-525G12.1, CACNG6, CFAP53,
STARD8, KRT8P18, NRM, FDPSP4, PIERCE1, MUC1, UBE2D3P2, CTD-2022H16.3, AGR3, KRT17P5, RP11-432B6.3, TP53BP1, CILP2, ATG9A, RPS4Y1, ERO1B, PANO1, SPSB2, TRIM60P16, TXLNGY, EOMES, ASPN, RAD17P1, DOK7, RPS20P15,
CRIP2, GRK2, PRDX3P2, POLDIP3, DTX3, RP11-117N2.2, CCS, RP11-1221G12.2, RP11-296L22.7, TEKT4, ZNF394, DDX3Y, RP11-409K20.7, KIR2DL4, NFATC4, POU3F1, CTD-2526A2.6, P4HTM, LDLRAD4, DTHD1, DRC2, SKIC2, CTD-2012J19.1, PHF1, MAMDC4,
SLC44A4, SPAAR, TBC1D17, RP4-800G7.3, PYDC1, PDRG1, RP1-7G5.5, CFAP263, CDHR3, GCK, UPF1, ODAD1, SKAP1, SMIM19, LRRC56, XKR6, C12orf43, GOSR1, TRAV29DV5, THNSL2, SPATA24, ZNF497, RP11-705C15.2, FRAT1, PRORSD1P
